large
Caenorhabditis elegans, WormBase phenotype annotations

Animals have increased girth and increased length compared to control animals at the same developmental stage.

Identifier: WBPhenotype:0000319
Synonyms: body size enlarged
Parent terms: is a body size variant; is a organismal phenotype
Child terms with annotated genes: long (207)

Genes whose perturbation gives this phenotype (13):
- atx-2 (Ataxin-2 homolog;Sm domain-containing protein): (RNAi) WBPaper00049901
- cat-2 (Biopterin-dependent aromatic amino acid hydroxylase family profile domain-containing protein;Tyrosine 3-monooxygenase): (allele) WBPaper00049285
- daf-25 (Dauer abnormal formation protein 25): (allele) WBPaper00037841
- dop-3 (Dopamine receptor 3): (allele) WBPaper00049285
- dpy-9 (Nematode cuticle collagen N-terminal domain-containing protein): (allele) WB:WBVar00142908
- kola-1 (VWFA domain-containing protein): (RNAi) WBPaper00046057
- mafr-1 (Repressor of RNA polymerase III transcription MAF1): (RNAi) WBPaper00046188
- nhr-49 (NR LBD domain-containing protein;Nuclear hormone receptor family member nhr-49): (RNAi) WBPaper00044571
- scc-2 (Nipped-B-like protein scc-2): (allele) WBPaper00049285
- unc-4 (Homeobox protein unc-4): (allele) WB:WBVar00142975
- unc-41 (Putative stoned B-like protein): (allele) WB:WBVar00143789
- unc-6 (Netrin unc-6): (allele) WB:WBVar00142950
- Y48G1A.8: (allele) WBPaper00037841

Further genes annotated to more specific terms (207):
rpb-12 unc-22 ndx-4 stt-3 ser-6 pign-1 pkc-1 egl-32 trpa-1 gpa-10 lon-3 C15C8.8 let-413 imp-2 ect-2 H06I04.9 egl-47 ned-8 emb-18 cyk-1 ser-7 ztf-23 lin-3 egl-30 ser-2
egl-13 ins-16 lin-4 daf-12 sec-62 lin-17 ser-5 elac-2 ser-1 egl-10 W07E6.5 cacn-1 mec-10 cdc-37 ahcy-1 exp-3 flp-21 rpt-6 lev-8 ribo-1 egl-23 dnc-1 rheb-1 lon-1 egl-14
rps-27A egl-18 clec-41 egl-46 cki-1 nhr-95 hrpa-1 flp-18 Y54G9A.5 tph-1 lev-11 sop-2 egl-49 acr-7 C06G1.t1 kca-1 jph-1 rpl-22 pdk-1 ints-2 egl-40 eat-1 taf-9 fat-7 lon-2
egl-4 algn-2 mrpl-2 K11G12.9 mpk-1 sem-5 mks-6 T06A10.2 cept-2 emb-13 unc-36 Y37H9A.5 ZK1290.18 gpa-9 prp-6 Y39B6A.87 lnp-1 sup-10 gpa-5 egl-19 W06D12.8 F59G1.10 H06I04.8 sqt-3 ceh-16
gpa-15 egl-36 npp-21 C06G1.1 C29E6.8 snf-11 egl-2 spcs-2 let-522 nas-37 K09E4.1 unc-115 trp-4 cul-1 vps-53 ani-2 egl-33 glrx-5 gls-1 exp-2 unc-93 acy-2 ets-10 rbx-1 rol-6
acr-2 unc-31 lin-23 gtbp-1 egl-1 pas-1 21ur-13027 egl-44 pigt-1 crim-1 rax-2 C02D4.9 flp-25 cyb-2.2 sqt-1 ostb-1 sor-3 fat-5 attf-3 cox-6C clpf-1 egl-24 rfth-1 C15C8.6 sams-1
gpb-2 xpa-1 gpa-17 emb-26 21ur-14233 mir-5552 unc-15 mir-124 sup-9 spd-1 ell-1 tyra-3 lon-8 lin-31 gpa-13 skr-1 sor-1 flp-16 gpa-11 mod-1 egl-7 prx-6 unc-59 ceh-24 flp-33
F59G1.13 cyb-2.1 rol-8 egl-37 F59G1.4 egl-21 gpa-7 sqt-2 T19A6.1 Y49A3A.6 hda-4 tdc-1 F59G1.12 nsun-1 trpl-2 egl-15 flp-12 F55A8.7 fat-6 kin-19 egl-31 zip-10 gpa-8 capg-1 apb-1
exp-4 calm-1 gpa-14 gon-14 egl-5 tpst-1 unc-103
